Organism: Saccharomyces cerevisiae S288C
Source: Saccharomyces Genome Database phenotype annotations

Genes whose perturbation gives this phenotype (13):
- FPY1 (flavin adenine dinucleotide pyrophosphatase): overexpression, systematic mutation set, increase in nicotinamide riboside (NR) release relative to wt in a genetic screen, assayed using a N PMID:41999890
- FUN26 (nucleoside transmembrane transporter FUN26): null, classical genetics PMID:21349851
- NMA1 (nicotinamide-nucleotide adenylyltransferase NMA1): overexpression, classical genetics, significant increase in nicotinamide riboside (NR) release relative to wt, assayed using a NR-specif PMID:41999890; overexpression, systematic mutation set, increase in nicotinamide riboside (NR) release relative to wt in a genetic screen, assayed using a N PMID:41999890
- NMA2 (nicotinamide-nucleotide adenylyltransferase NMA2): overexpression, classical genetics, significant increase in nicotinamide riboside (NR) release relative to wt, assayed using a NR-specif PMID:41999890
- NPY1 (NAD(+) diphosphatase): overexpression, classical genetics, significant increase in nicotinamide riboside (NR) release relative to wt, assayed using a NR-specif PMID:41999890; overexpression, systematic mutation set, increase in nicotinamide riboside (NR) release relative to wt in a genetic screen, assayed using a N PMID:41999890
- NRK1 (ribosylnicotinamide kinase): null, classical genetics PMID:21349851
- NRT1 (nicotinamide riboside transporter): null, classical genetics PMID:21349851
- PHM8 (bifunctional nucleotidase/lysophosphatidic acid phosphatase): overexpression, classical genetics, significant increase in nicotinamide riboside (NR) release relative to wt, assayed using a NR-specif PMID:41999890; overexpression, systematic mutation set, increase in nicotinamide riboside (NR) release relative to wt in a genetic screen, assayed using a N PMID:41999890
- PHO84 (phosphate transporter PHO84): null, classical genetics PMID:21349851
- PHO85 (cyclin-dependent serine/threonine-protein kinase PHO85): null, classical genetics PMID:21349851
- PHO90 (SPX domain-containing inorganic phosphate transporter): null, classical genetics PMID:21349851
- POF1 (nicotinamide-nucleotide adenylyltransferase): null, classical genetics, 10-fold increase relative to wildtype PMID:24759102; null, classical genetics, significant amount of nicotinamide riboside (NR) released relative to wt, assayed using a NR-specifi PMID:41999890; reduction of function, classical genetics, significant increase in nicotinamide riboside (NR) release relative to wt, assayed using a NR-specif PMID:41999890; 1 more
- SDT1 (nucleotidase): overexpression, classical genetics, significant increase in nicotinamide riboside (NR) release relative to wt, assayed using a NR-specif PMID:41999890

Phenotype: chemical compound excretion: increased (N-ribosylnicotinamide)
Parent terms: is a chemical compound excretion: increased
